retinitis pigmentosa 95
Saccharomyces cerevisiae S288C, Alliance of Genome Resources disease annotations

A retinitis pigmentosa characterized by pale optic discs, attenuation of retinal vessels, and atrophy of the retinal pigment epithelium with bone-spicule pigmentation that has material basis in homozygous or compound heterozygous mutation in the RAX2 gene on chromosome 19p13.

Identifier: DOID:0061112
Synonyms: RP95
Parent terms: is a autosomal recessive disease; is a retinitis pigmentosa
Evidence codes: IEA electronic annotation

Associated genes (1):
- YHP1 (Yhp1p): implicated via orthology, IEA based on RAX2 (Hsa)
